Organism: Macaca mulatta
Source: Gene Ontology annotations
Aspect: molecular function
Evidence codes: IBA biological aspect of ancestor; IEA electronic annotation

Genes annotated directly (2):
- BMP2K (BMP2 inducible kinase): enables, IBA
- OTOF (otoferlin): enables, IBA

Genes annotated directly: enables, IEA (7):
- AAK1 (AP2 associated kinase 1)
- FCHO1
- HIP1 (huntingtin interacting protein 1)
- LDLRAP1
- LMBRD1 (LMBR1 domain containing 1)
- SIDT2 (SID1 transmembrane family member 2)
- TBC1D5 (TBC1 domain family member 5)

GO term: AP-2 adaptor complex binding
Binding to an AP-2 adaptor complex. The AP-2 adaptor complex is a heterotetrameric AP-type membrane coat adaptor complex that consists of alpha, beta2, mu2 and sigma2 subunits and links clathrin to the membrane surface of a vesicle. In at least humans, the AP-2 complex can be heterogeneric due to the existence of multiple subunit isoforms encoded by different alpha genes (alphaA and alphaC).
Identifier: GO:0035612
Parent terms: is a protein-containing complex binding
